Relations of Homo sapiens MIR9-2HG in curated interaction databases, through Pathway Commons

MIR9-2HG interacts with JUND (BioGRID) [PMID 20195357].